PMC7966680-mmc2.xlsx-Th2 Signature-Down
Homo sapiens, Enrichr library Rummagene signatures

Study: PMC7966680
Set type: gene sets mined from supplementary tables of open-access papers
Resource: https://rummagene.com/

Labelled down (165):
ABCA1, ABTB3, ADAM10, ADAM12, ADTRP, ALS2, AQP3, ARAP2, ARHGEF3, ARRDC3, ATAD2, ATP10A, B3GALT2, B4GALT1, BCL2L11, BIRC5, BMAL1, BORCS5, CACNA1C, CAMK2D, CASK, CBLB, CCR5, CCR6, CD59,
CDKN2C, CDKN3, CEACAM1, CEACAM5, CEACAM6, CEACAM7, CEMIP2, CERKL, CHD4, CHN1, CLDND1, CLEC2D, COLQ, CRY1, CTLA4, CXCR3, CXCR5, CXCR6, DIP2A, DNA2, ELOVL4, EML4, EPB41L2, F2R, F5,
FAM107B, FCMR, FCRL3, FCRL5, FHL1, FLT4, FOXP3, FYN, GALC, GBP5, GLCCI1, GLRX, GPR15, GSAP, GZMA, GZMM, HIF1A, IFT88, IGF1R, IKZF3, IL12RB1, IL18R1, IL18RAP, IL23R, IL2RB,
IRF8, ITGA4, JAML, KIF19, KIF2C, KLRB1, KRT18, LAMA2, LBH, LGALS3, LIMS1, LRRC37A, LRRC37A2, LRRC37A3, LRRC37B, MAF, MAN2A1, MAP3K4, MAP3K5, MBOAT1, MCM2, NCALD, NKG7, NMT2, NR1D1,
NSG1, NUAK2, NUCB2, PAM, PDE4B, PDE4D, PDGFB, PERP, PHF12, PLSCR1, PLXND1, PRAG1, PRF1, PSG1, PSG3, PSG4, PSG6, PSG7, PSG8, PSG9, PTPN13, PTPN22, PTPN4, PTPRM, RACGAP1,
RARG, RHOH, RIPK2, RORA, RPS6KA2, RRM2, SEC31B, SERPINB6, SESN1, SETD7, SLA, SLC12A6, SLC4A10, SNX9, SSBP3, SSH2, STAM, STN1, STOM, TBC1D4, TENT5C, TGFBI, TIGIT, TIMD4, TLR2,
TMEM45B, TMEM97, TNFSF13B, TOX, TPR, TPST2, TRPS1, TTK, TULP4, TXK, UBL3, WHRN, YARS1, ZBTB38, ZFP36L1
